# sensillum trichodeum

Organism: Drosophila melanogaster
Source: FlyBase phenotype annotations (phenotypic class, or the anatomical structure affected)

Genes whose perturbation gives this phenotype (2):
- mir-bft (bereft): mir-bft<24> PMID:12019237
- DCTN1-p150 (Dynactin 1, p150 subunit): DCTN1-p150<Gl-1> PMID:10208745
